Set: histidinemia
Species: Homo sapiens
Database: Harmonizome dataset DISEASES Text-mining Gene-Disease Association Evidence Scores
Description: A histidine metabolism disease that involves a deficiency of the enzyme histidase. (Human Disease Ontology, DOID_0060168)
Set type: disease
Association: gene-disease associations from automated text-mining of biomedical literature
Measurement: association by text-mining

Genes (15):
HAL, CYP11A1, SLC7A5P2, ADSL, KIF21A, QDPR, NT5E, CS, TRIM37, PAH, PKLR, MMD, CAT, PKM, SOD2
